# RELB (RELB proto-oncogene, NF-kB subunit) (part 4 of 4)

Organism: Homo sapiens
Source: TFLink, small- and large-scale evidence

Targets, continued:
SLC9A9, ZNF230, PUM1, NAPRT, NDFIP1, DRD4, PSMA4, NPRL2, MAP3K9, PRPF4, ACTR3, BTBD10, TRIM2, IL36G, UBTD1, MACF1, POLE3, FAM222A, PPP6C, ELOC, SEM1, LGALS2, KIAA1671, MYBPC2, SLC12A6,
IMPDH2, GDF5, TMEM102, EIF1, NUP37, GLMN, UCP2, MYCBP2, PPOX, ZDHHC5, OTUD5, PLXNA2, CEACAM19, PRPSAP1, TRAJ12, CDC42SE1, CD79A, ZNF696, TMEM167B, SBF1, GPRC5C, YLPM1, PPIL4, PDE2A, ODAD4,
HTR5A, NUB1, RALGAPA1, MCOLN2, PCID2, ASIC2, CEP70, DDX19B, ANKRD31, PWWP2A, ZNF335, ATG14, GRIK4, TAB2, KRABD3, KCTD11, ZNF500, KIAA1586, ACYP1, ATXN7L2, UBL5, BCAR1, LACTB, ODF2, MYH9,
ZFAND1, SFTPC, SFSWAP, WDR45B, FN3KRP, RPL4, NOD1, PPP1R10, CD69, LHFPL5, PLEKHA7, P4HTM, DCUN1D1, TTF2, GPR141, SLC15A2, DCUN1D2, SLC25A12, LAPTM5, LRP12, SNX14, GMPS, IL2RA, YWHAH, HTR3E,
SMIM12, AATF, SLC6A9, DCP1A, SLAMF8, ACADVL, MCTP2, GMFB, SENP2, IGDCC4, UBE2L5, SCRT2, PTDSS2, DCK, DDIT4, SF3B4, EDDM3B, FUT8, FGD5, TIA1, LRRC26, BORCS7-ASMT, SMKR1, ZFP36, UBIAD1,
EBPL, MIB2, UGDH, PYROXD2, GLP2R, GSPT1, SPTB, AFG3L2, POGLUT2, PFKFB2, SLC39A1, RNF103, RORB, FUS, VTI1A, CAPRIN1, CYB5D2, MOSPD3, TATDN3, GFI1B, CENPL, FGD3, AP3M1, NIT2, MSANTD2,
EPC2, SGTA, MRPL45, GNG3, ZHX3, SRI, DCAF15, GREB1L, ZNF343, RAB19, CEPT1, PPP2CB, FURIN, BUD23, NUMBL, SPCS1, DNAH3, EEF1AKMT3, GPATCH2, MAN2B1, STAR, CDK5R1, SIPA1L1, OASL, KAT2B,
TFPI, HNF4A, LRRCC1, CXCR4, LRP4, CCNB2, RHOV, SNX2, HSD17B11, ZNF513, BNIP3, CDK17, NCOA7, AMN1, TSGA10, GPRC5B, TRAPPC5, FBXL14, FOXJ3, ANXA4, RALGDS, CFAP20, NFKB1, PXMP4, ZNF584,
NRBP1, TP53INP1, ZNF283, CNN3, RNF208, CILP2, FBXO34, PHTF1, ALKBH5, HDGFL3, KLF10, MISP3, ZBTB1, LRRC47, LMF2, LIN52, ABCA13, NOL11, ZNF286B, PLRG1, GABARAP, STK40, TMEM128, PAFAH1B1, RPL31,
FDFT1, SRBD1, ARG2, MORN2, THAP2, TTC33, NDOR1, CDC14A, LPIN1, BNIP3L, MYOF, HEXB, PYM1, CARINH, SLC30A7, SAC3D1, STARD3NL, NOA1, TRAPPC2, RHOF, PAAT, MEIOSIN, CYTIP, AKR1B15, ZNF787,
TBC1D20, EP300, ANKRD16, SSTR2, CCNB3, NUP35, TXNIP, AVL9, ANKRD37, TMED8, FADS2, TMEM68, PDLIM5, XPOT, PKHD1L1, CLDN7, ZNF585B, ATRIP, ZNF302, JSRP1, SLC14A2, S100A13, ZNF83, TLR5, SLC25A51,
TLCD3A, ARB2A, ZPR1, FYB1, NUDT22, PTMA, FCER2, GIGYF2, DPH1, TMEM135, NAA50, ADAT3, EEF1A1, TSLIG3A, COPS4, SLC9A7, TAFA2, SHISA9, KIF25, ZWINT, HPF1, ARL5B, RHBDD1, SARS2, NCSTN,
GATAD2B, GOLGA7B, APOBEC3H, QDPR, PABIR2, RPGRIP1, TMEM91, ERC1, ERAL1, OCA2, HOXC5, ANKRD44, ZNF197, FTCD, MSRB2, RNF4, CCDC78, WDR5B, ZC3H11A, QPCT, MT-ND5, CACNA1A, HUWE1, ZNF70, CDK8,
PMCH, SSX2IP, REL, GATB, C19orf47, PKD1L2, PFDN4, PIN4, METTL13, NARS2, ZNF644, MYL6, GFM2, UTP3, SAP30L, ATMIN, FBXL22, PIM2, TOR4A, UPF1, BST2, MTRNR2L1, MYL12A, FAM47A, KCNH8,
WDHD1, MRPS12, EIF5B, RMC1, ATP5PD, CREBZF, HIP1R, KLHL36, SRD5A3, PILRA, PPP2CA, ZNF529, USP12, NETO1, ZBED1, RRM2B, ACSL4, CD53, CD44, ATP6V1F, GALNT11, RAB26, GALT, MYO15B, EFCAB14,
SGO1, TRAPPC13, HMGA1, SRGAP2C, NRARP, LMO7DN, ANKRD53, UBAP2, NLRP1, CFAP298-TCP10L, RNF44, CNDP2, TOMM22, PCYT1A, HSPA1B, ELP3, NDUFB4, TEDC2, MXD4, DBI, FAM47E, RBL1, APEX2, NSUN6, MROH8,
ANKRD11, KIF5A, AURKAIP1, CDC73, CASTOR3P, NCK1, RRP15, ARHGEF33, C1orf74, ARSB, KLK3, GSK3A, DOHH, MIEN1, OGDHL, NUP98, ZFHX2, CD40, RBSN, CGGBP1, NSMF, OPTC, CARNMT1, WDFY2, UBL7,
TPMT, GGA2, GAN, SRSF10, BAG4, CHD1, FKTN, SLC44A1, MSMP, MAGEH1, NCBP1, POLR1D, HEATR4, PPM1K, PPP2R2A, UCHL3, MYNN, H2AZ2, TLR1, MRPS14, TMEM229B, SYNJ1, CYBC1, YIPF5, PGPEP1,
USP7, AXDND1, PLAG1, PNKD, VPS13B, CYB5R4, TMEM38A, FGF22, GALE, COX5A, KCNA6, SMAP2, TIFAB, HYI, BTG2, EHMT2, DDOST, CFAP70, MFAP1, SLC9B2, FZD1, TMEM205, ABCB9, RRP12, STPG1,
ARL6IP1, THUMPD3, DOC2A, PA2G4, CAV2, PRSS56, INTS6, HAPLN3, EFHC1, DDX24, MRPS31, SPINT2, C9orf78, DDX1, TRIM38, SRGAP1, SLC2A3, TNIP3, INO80B, SPIN2B, ARHGEF12, EEF2KMT, BLOC1S1, POLRMT, CHCHD7,
PREP, UBXN2B, ACSS2, MBD1, TWNK, TBX10, LIPA, NFATC2, DPF2, SYS1-DBNDD2, CDR2, TNPO3, YBX3, ILDR2, RAB8A, HROB, GSTCD, DVL3, ZFYVE1, CHMP4B, SELENOS, HPS4, TTK, SMIM20, SPRED1,
RAD23A, B4GALT4, IKZF3, SEMA6A, AARSD1, LZTFL1, LGALS8, MFRP, OSER1, CD99, PPP2R5D, PPFIBP2, BRF1, TNFSF9, HDAC4, PLXNA3, TMEM59, MRPL1, VAPB, SPRTN, ZNF708, ITGB8, IKZF1, SASH3, EEF1B2,
GBGT1, C10orf55, TAF10, CHRNA4, MRTFA, ODR4, TSPOAP1, ATXN2, RPS5, NCAPG2, MED31, MAPK3, RHOG, CXXC4, PRELID3A, UBA52, RER1, DPAGT1, BSN, DIABLO, ATRAID, SLC13A3, KNOP1, DUXB, HIRIP3,
PIK3IP1, MCM9, ERLN, NAA35, TMEM69, SNX20, FHOD3, CDKL1, KREMEN2, LAP3, ADCY8, TENT5B, LSM6, TRUB1, OTUB1, ZNF569, PRKN, STAT2, OXR1, POLDIP2, NAT1, HBM, PARVG, SNUPN, GINS1,
DHX16, CIMIP5, BTK, DDIAS, CDT1, CDS2, DAXX, UTP6, AP5M1, SMIM7, PDIA4, PLD6, CTR9, KIF19, PCM1, CD34, TSC22D3, SEMA4B, SUN5, MUC13, ZDHHC2, TOPORS, NNMT, DNM2, GRAMD2B,
FARSB, PLCXD1, PPP2R3C, KCNF1, COL13A1, AKAP3, HJURP, CCNJL, POLD2, TG, NR6A1, KIAA1191, TOM1L1, METTL24, ADPRM, TBC1D10A, LPXN, BUD31, COLEC11, DUSP28, NFXL1, MORN5, POLN, AHDC1, SLC29A3,
MTUS1, BRWD3, FNDC3B, POLR2M, VPS4B, ITGB3BP, TOR2A, RASSF4, PSMB8, MCC, CREB3, C16orf95, C5orf47, CHCHD1, TGFB1, IVNS1ABP, RAX, ZDHHC21, USP31, FANCI, PLEKHG4, ZNF202, ZMYM2, TRAJ47, BARD1,
TSC2, OGT, ZNF8, FDX1, SMARCD1, FAM161A, HYLS1, FAHD1, ARHGAP27, TRMT11, PRDX3, PRKAG1, SYT12, ELK4, DTWD2, AK3, SRSF3, PSPC1, BRD8, MTA3, NOX1, ACHE, RAB17, ZNF37A, PCLAF,
SKIC3, TAF1, TUBGCP4, RAD21, FLYWCH1, TOB2, ITGB1, DYNC2H1, TAF1C, PLEKHA2, NME6, USP39, AGBL1, NPRL3, H3-3A, ZFYVE28, H2AC4, BORCS8, CASC3, CLPTM1L, CNPY4, SYT11, ALKBH1, SPOP, SGCA,
SLC7A9, ATP4A, FARP1, CRAT, RAB3A, KLHL29, PANK4, TNRC6C, C9orf43, METAP2, ARGLU1, TRAJ48, BRIP1, DLG4, CHRNG, GRPEL2, ZNF383, ZNF571, ADA, EFCAB11, UAP1, H1-4, ASS1, CFAP57, C18orf32,
USP28, CD72, COMMD1, CCDC90B, XBP1, MUSK, UBR4, TIMM17B, ZFYVE19, JPT2, IGSF21, HEMK2, RHOBTB3, FAM168B, PRKD3, PSMG2, BCAR3, CDC37, SLC6A6, BCL9, PRRT3, TSTD2, BNIP1, SATB2, TMLHE,
FCAMR, ACIN1, PCYOX1L, TJP2, PLAUR, SMURF2, EXO5, PGAP1, ZC3H4, RNF138, ERH, SLURP1, RNF32, ZNF121, OPA3, LARGE1, DCUN1D3, USP6, PURA, DRGX, TBC1D13, MLPH, RCOR3, PIP4P2, FTH1,
RFLNB, ZBTB32, DNAAF10, SNURF, ARV1, PFDN2, C18orf21, POLR3B, FRMPD4, ELFN2, STING1, SPAG4, IRF2BPL, FADS3, GDA, STRIP2, MAP2K6, CAMK2D, ASTE1, GABRD, MYL4, ZG16, TECR, ADAMTSL2, SLC25A16,
C20orf204, ALDH6A1, STIM2, ASPHD2, IL32, ARHGAP19, GPR84, BCOR, MX1, P2RY10, XPR1, PRSS45P, HSPE1, UNC45A, APEX1, C6orf136, TMEM183A, CELSR3, CERS4, TIAL1, INPP5F, FBXO15, VIRMA, MAP3K12, CYP20A1,
GLDC, TPI1, ATP6V1E2, PLXNC1, VPS33A, PNPT1, ITPRIPL2, TSKU, TRAF4, RHOA, AFTPH, AHSA2P, GKAP1, PJA2, CCSER1, ELAPOR1, CEP128, RHBDD3, DTNB, BTNL8, TONSL, CASP10, HK2, ZEB1, SRRD,
DDR2, MICU2, MREG, POLR2J2, SECISBP2, PRDM15, OAZ2, POLI, OSBP, CRADD, NDC80, ZDHHC6, SMIM14, PGD, PPP6R1, NOTCH2NLA, PKN3, DHX33, C1orf56, SLC25A28, DCLK1, EIF3I, DRC9, SLC35F2, NDUFAF6,
DSCC1, ICMT, ATAD3B, FOSL2, CTNS, PTGR3, FBXL3, PNPO, HIVEP3, STRC, ACTB, RAB12, IL10, DRC10, RNASE11, ZNF324B, EXTL3, MAP2, ZNF790, TMEM147, FKBP14, ABRAXAS1, ATG13, GTF3A, CCDC74A,
NUDCD2, WASL, GPCPD1, ATAD2, FRA10AC1, GARIN5A, FBL, SLX9, UTP18, NDUFB6, SLC38A7, CUL7, SNRPE, ADAM15, ALG13, TARS3, RCC1, DDX52, STAMBP, GPN3, FBXL5, GPR18, ZNF234, EZH2, HEBP2,
GNE, DLL3, ELL, HERC3, TCEANC2, EHF, RINL, PYCR1, RPS6KB2, UBE2M, CALM1, CYSTM1, RPS13, SWT1, FHIP2B, ZNF671, SH3YL1, PSME3, LNPK, BTBD19, REPS1, STT3B, HILPDA, SDCBP2, TUBB6,
UBALD1, SEC22C, LYRM7, H2AX, PTPN14, LRP10, RNF168, TMEM17, INIP, POLDIP3, ACO2, CHCHD6, ATG4D, PFKFB3, APOA1, ZNF468, SFPQ, CEBPZOS, POLE2, SAV1, SAMD11, TTC7A, SF3B3, CD1D, DBNL,
CCPG1, POLR1G, METAP1, STMN3, ATP5MC2, EIF4A2, PTOV1, FECH, CEP76, TBL2, NOL10, LEMD3, PSG1, DTHD1, RCHY1, OSBPL10, DCAF6, SLC9D1, PYY, CCDC25, SUGT1, MOB3C, MEF2C, CEBPG, MED26,
NOTCH4, GPNMB, SLC35A1, ZNF736, SYT6, CIMAP3, RPL13, RAPGEF6, ZNF517, RNF169, PTPA, SQSTM1, DCC, ADPRS, EPHB3, RUNX1, RBM26, WNT10A, MYO9B, NARF, GARIN1B, SLC37A3, PEDS1-UBE2V1, PMS2, BUB1,
INPP4A, SERINC4, PHF6, DMC1, SMARCD3, G3BP1, PTMS, SUMF1, C12orf42, ZNF10, G2E3, HLX, CABP1, CTSB, ZNF618, PELI3, USP14, ATR, ZNF793, ICAM2, GRIPAP1, TBL1XR1, LASP1, OPLAH, EIF4E3,
UPF2, TRAPPC4, ESYT1, PDK2, CCDC86, ITPKC, B4GALT1, CEP85L, NCOA5, HERPUD1, KALRN, TEF, HNF1B, NTM, ECHDC1, DDIT3, GLMP, IGLV1-47, LRRC1, LRP5, APOBR, SDC1, NDUFS2, SLC50A1, LYN,
RGS9, GATM, TRIM47, SEPTIN9, B4GAT1, ATP6AP1, ARL8B, AP2A1, VPS26A, TRUB2, SRP68, VEZT, L3MBTL2, OTUD3, CYP46A1, RWDD1, ZMYM4, P2RX1, DNAJC18, SPEF2, EPB41L4B, NEK8, PRMT2, LRRTM3, EIF2S2,
TXNDC9, DYNLT2, CAD, CHRNE, COPB2, RTN3, CAPN12, ARID2, IL17RA, PGAP6, UBA5, ANKRD34B, CTNNBIP1, PPP1R15A, CCT5, UBB, RIIAD1, METTL16, HSCB, PARS2, ABHD12, C1orf52, UNC50, ZNF518A, ECD,
PRUNE2, TPBG, RBM28, ZNF385C, DDX11, POLR3A, CSNK1E, TRIM8, FAN1, EFCAB13, SCAF11, GCNT1, ZNF620, RINT1, EPS15, PWWP3A, APAF1, BIN2, FHL2, SNRNP25, MED13L, ZNF691, ZBTB26, KDM2A, AHCTF1,
CBX4, CUL1, FAM229B, RPL23, PDGFA, GPR156, SF3B2, MAST1, PTPRS, CXorf38, EDN2, GYPC, GDE1, SVBP, CHUK, KCTD9, ZC3H3, SVIL, ZNF17, ZFP91-CNTF, POLR2B, SLC25A25, HRH1, CNOT11, VPS9D1,
C5orf52, PHLDA2, C1orf122, NUTM1, EPB41, OSBPL9, SPOUT1, AARS2, USH1G, VSTM2A, FBXO17, PRRT1, MYLK, TCP1, CEP164, ZNF749, VIM, ZNF45, C2CD4A, DDX49, AOPEP, CDKL3, GPAM, LRRC75B, POC1B-GALNT4,
DPH6, HMGCR, SLC17A5, HAS3, TRIM37, PDK1, FHL1, COASY, MAP4, UTP11, SCAMP4, ACP6, WDR53, DPM1, ETFB, CARM1, RPL30, ARAF, CCDC6, RNASEK-C17orf49, GTF2A1, ANG, MAP3K13, NUDT3, ACKR2,
PRKAR2A, OCEL1, NKX3-1, GPATCH11, OR5H15, VPS29, HSPB1, PSMD4, XRRA1, TBATA, FIBP, RPN2, CEP89, RPF1, DTL, TCEA2, GTF2A1L, CR2, EED, IPO4, GRK3, ULK4, UBXN8, GALNT8, QRSL1,
VPS72, DNAJC17, SLC4A2, RAD17, CPNE8, BLTP2, PGM2L1, MIS18BP1, SLC27A1, MZT2B, PHF19, ZNF428, PPARD, POFUT2, KIAA2013, RASSF9, CDH1, NCOA4, MBNL2, WDR70, C19orf38, USP1, PHPT1, IDUA, RPL12,
NR4A1, DLAT, SHC4, HMGB2, NPM2, GRB7, METTL25B, GNAL, SEC61B, IGF2, OR2T5, GALNT7, HIGD1A, ORC3, ZNF805, CHLSN, CPAP, NOL9, EIF2B4, GTPBP1, SAMD4A, JADE3, ADAMDEC1, C20orf144, CCM2L,
CFAP61, PFKP, DUS4L, MZT2A, EFTUD2, GJA3, TSSK6, PCNP, FAM20B, AGFG1, VPS54, PFAS, ICAM5, CXorf58, TENT4B, KPNA2, ZNF264, CDK11A, RABGAP1, ITSN1, ALG11, WDR75, NSD2, SLC15A3, UBE2Q1,
TOMM7, CASP4, MSRA, SLC33A1, ZNF213, CDC20B, DDX6, CD48, FGD2, ERGIC2, MTMR1, NID2, ACBD6, PRKD2, VPS52, SEMA4A, STAT5A, M6PR, TRNAU1AP, KLHL5, NDUFV2, CTSA, MAP4K2, ACTN3, CD300A,
ERLIN1, AMZ2, C3orf49, PUSL1, NOTCH1, ATOSA, SACK1A, SNX32, PIK3R1, GXYLT1, SPESP1, ADAM29, ESS2, ATL2, SMC1A, CARD16, TUT7, HMGN2, PROCA1, NAA10, LRRC57, TENT4A, LY75, MEF2D, SACK1G,
OXLD1, SELE, UNC79, ZFP62, ASNS, TBCC, CREBL2, RABL2B, SNX15, NDUFA2, MRPL34, CD74, GHRL, RELA, EPDR1, TRAV3, HNRNPL, NPDC1, NUDT9, ZNF117, KRT7, CHM, AP3B1, MTAP, IPO7,
ERCC6L2, DECR2, CMC2, CAMKMT, ZNF200, CCNJ, SHLD2, SLC35E2B, TMEM190, SCP2, MMP24OS, CPB1, UBTF, RIPK1, DNAJC10, MRPL10, SPSB3, ZBTB18, DEPTOR, SLC25A33, PLEKHA4, APMAP, ZFTRAF1, TMEM106B, MVP,
KCTD7, EDEM2, CREB3L3, CABIN1, MIMS1, SCYL2, EBF1, ALG14, GOLIM4, PIK3R6, MYO15A, URGCP, RBM22, NUP160, SLC39A8, PRCD, STEEP1, TMEM54, LMAN2L, PTCH1, ERICH1, ABHD2, ARID3B, DUSP1, MPND,
CDK1, BDKRB2, RAE1, NTAQ1, BTBD7, IBTK, RECQL5, OR13A1, HNRNPH1, DCLRE1C, ATP6V0E1, DCAF12, NELFE, TRIM50, RPL24, SLC22A4, PITPNM1, MICAL3, NMRK1, TBC1D31, GRK4, PPP4C, ARID4A, SRP72, APOBEC3C,
CSRNP2, ZCRB1, COPS9, EI24, BCL11B, HCFC2, DCTN2, CDC123, BLOC1S4, DEGS1, HEATR1, PARP4, PYCARD, MEX3D, PSRC1, GPC1, SSR1, EIF4A3, CMPK1, XPO4, HSD11B1L, LYRM4, MAGI1, ERGIC3, ATL3,
HSF2BP, ILDR1, MRPL16, C12orf57, MED27, TEP1, MAGEF1, TTLL13, EIF4G1, ABCE1, NDUFA10, TRMO, CFAP99, SRRM2, EEPD1, CAMSAP1, SVIP, ZNF786, PLEK, HOXC10, OAF, S100A4, ZNF606, GRPEL1, STX16,
ZNF662, MOGAT2, NCOA2, ACKR1, CDC42EP5, ZNF576, RXRA, ASTN2, AK4, C5orf34, TULP3, LBX2, SYPL1, CTCF, SF3A1, RPP30, TMPRSS11D, RPTOR, IDNK, ABLIM2, MRPL28, RAB2B, P3H4, GRN, THAP1,
RAD23B, NEIL3, ZMYND10, CPNE7, ADAM8, MCFD2, KATNBL1, CFAP299, TEAD2, SLC36A4, ZSCAN10, PKD2L2, MANBAL, CD46, CALM2, DFFA, FAM222B, CAMK2B, NTN1, BTN2A1, POM121L2, ARHGEF2, UPF3B, ZNF274, FBXO46,
SAR1A, TESK2, FGR, SGF29, HENMT1, HTATSF1, RBFA, OGG1, RPS15A, RHOBTB2, EEF1E1-BLOC1S5, EIF2S3, COPA, NAB1, MRPL9, IQCB1, CMC4, DGKE, SLC25A23, VCP, LETM1, NR1D2, TRADD, WDR87, IFNLR1,
USP37, KIFC3, RBM41, HSD17B4, IRAK1, NDST2, USP53, MUC1, RANBP9, TBC1D5, ZNF596, GPR3, BFSP2, IGBP1, ZNF106, CCDC22, RCC2, H2BC14, AKAP9, ZNF611, ANKRD9, MAF1, PFKL, ZRSR2, KIF22,
DMKN, KHSRP, THY1, CYBRD1, PSCA, STX1A, CAPS2, WDR47, SF3A2, RAP2C, CHTOP, SLFN11, SHH, RAB4A, ZNF189, KANTR, NUDT4B, SMG9, ACTR6, MAGOHB, DCAF16, PDE11A, TMEM198, THAP8, PLIN2,
UFL1, RPS6, GALK1, RAB4B, RBM38, QPCTL, FAF1, RAB9A, ME1, TAF15, CBY2, UAP1L1, ZNF367, OR2G6, SURF2, SRRM1, RMND5B, NHLRC3, KBTBD2, DLGAP5, CFAP44, BCAT2, DNAJB4, FAM174B, TRAF7,
FAHD2A, UBE2V2, ERI3, TTC39C, KIAA0825, SENP8, SPN, ZSWIM6, PTPN6, FAM187A, GABRB3, FUT7, XYLT2, IL12A, MTNAP1, WDR73, AP3B2, TMTC3, KCTD14, CALCOCO1, SLC10A3, DOCK10, OPA1, MUL1, THAP6,
FTSJ1, BIRC5, KIAA0753, CPOX, PDZD7, PEAK1, ODF2L, HYPK, RPL36A, TNFRSF10D, ZNF518B, EGR2, GADD45A, MYCBPAP, TMTC4, RPGR, BMAL2, GALNT9, COX14, GDPGP1, CAGE1, C1orf141, HOXD12, TRGV5, UTP14A,
CDC34, TRIM52, POLA2, MTHFSD, ZNRF2, KCNIP2, FLNB, MT-ND6, APPL1, SUMO2, CRTC2, HARS1, ACSF3, TMEM243, NAV1, POT1, ZNF34, RPP14, SPX, TUBA1B, EVPLL, AQP1, FIGNL1, ZNF785, DOK4,
ANTXRL, EMC6, EHBP1, POMP, TOP1, CD8A, ZMYM1, CCNYL1, KRTAP9-6, SRRT, SERGEF, MRPS35, PMM2, SIAH1, ARHGAP18, UHMK1, KCNIP4, VCF2, MAPK1, NXT1, MAN1A1, HNRNPK, MASP2, HIVEP1, EFNA5,
PANX1, FYN, CEP19, LIMD1, CLPP, SLC9A6, UBA6, ZGRF1, TSNAXIP1, METTL5, ATP1A4, PTPN7, METTL4, ZBTB44, FIG4, CD58, SSBP4, CCDC126, ZNF783, DDX50, TRIM29, GPR15, KLHL3, MT-ND4L, PPP1R13L,
GNAT1, NEURL4, SDF2, QTRT2, SEMA4D, YBX1, MIS12, SON, ZBTB4, TRMT5, ARRB2, PKM, PPP1R26, DPY19L3, PPP1CA, MARCKSL1, KIAA0232, CLIP2, B3GALNT2, SRP54, NBPF3, RDH14, RPL18, RENBP, PSMD6,
PTER, MMADHC, CPPED1, C15orf61, TPT1, IFT172, FAM107A, GSS, HOXD11, LSS, RASSF1, H6PD, SPPL3, CHAMP1, SYS1, ACVR2B, GTF2H4, MAP1A, NDUFA11, YTHDF1, STAT3, FAM241B, KHDC4, MORN4, CDC6,
NUDC, UNC80, PI4KB, LINC02694, RHCE, C1D, GNA13, ADAP2, GDPD3, CYP51A1, LYSMD4, RUSC2, ZNF628, FBXO33, NDST1, PHF21A, AHCYL2, TANGO6, NHLRC1, PPT1, MED21, TMEM203, PDCD1LG2, TTLL6, PRKCZ,
KIFC1, MRPL27, ALG6, RPUSD4, SLC25A13, RBMS3, NRM, GART, FICD, HIP1, EMX1, PIDD1, ALAD, PLK2, EIF5A, ZNF207, TEKT5, SLC43A1, NR1H3, CRIP1, VMAC, ZBED8L, PCF11, FABP5, PFN4,
PLCG1, ZNF20, RALBP1, LARP1, SIRT1, PREX1, DNAAF8, TRAJ11, TMT1A, METTL14, MANEAL, ZNF770, ZNF253, BLCAP, HMBS, ACVR1C, RSPH3, CHPF2, CHPF, E2F8, CENPX, FUZ, CLIP3, NFIA, POC1A,
COQ4, SLC23A3, DMRT2, SRCIN1, SH3GLB1, FRS3, DNAJB11, BARX2, MRPL41, NTRK1, MORN1, USP2, HIGD2B, ZNF12, TMEM130, TDP2, RANBP10, TMEM175, ZNF337, HNRNPH2, GNAO1, STX4, TDP1, RALGAPA2, PSPH,
SMAD2, ZNF705EP, TLN1, SSH1, ABHD13, U2SURP, ZNF233, TBC1D10B, WDR38, GALNT12, GSN, TMEM87A, NME1, MTMR14, ITGA3, SLC38A4, ZC3H12C, DARS1, ATP5MJ, ACYP2, SLC26A6, ST13, PLEKHH1, ADCY3, TSSK3,
FKRP, RBL2, UBP1, TANK, ZNF384, TZMP1, P2RX6, HNF4G, ELOVL1, D2HGDH, ZNF670, WNK2, YY1AP1, SEPTIN11, KCNAB1, SWSAP1, BCKDHA, PIGA, CPSF6, ZNF653, SLC51A, WDR4, ARHGAP26, BANK1, SHARPIN,
EGR4, SAMD13, CBX7, PNP, CCDC138, ZNF699, ABCB7, SAFB, GSDMB, PPP5D1P, GCH1, TMEM200A, PGLYRP2, LPAR6, DHX34, POM121C, RHPN1, ZNF627, AZIN1, ENPP3, LGALS1, ADA2, FNTA, CCDC88B, MRPS6,
PPP1R14B, SPAG9, ZNF865, MMEL1, CAV1, SLC35B3, SLC39A6, ABCG1, NRF1, GHITM, ELP6, EMC3, NUDT4, HES1, CHCHD2, TRAV22, POLL, CLCN2, ZCWPW2, GSKIP, ATG16L1, RUVBL2, PSMA3, SMIM35, PCOLCE,
C4orf17, MAPKAPK3, UBQLN4, CCNT2, CCT3, TMEM181, PALS2, TRAJ43, CCR8, BCL2, OFD1, ING3, FZD6, TOR1B, RIBC1, DYNLT3, KCNK9, RAB11FIP5, SLC38A1, ZDHHC7, RIPK4, NDUFB3, SH2D5, CIMIP6, NDUFAF1,
TPR, ADAMTS3, DHRS4, ZNF646, WDR81, ZCCHC18, SULF2, CCDC97, NSUN2, SMARCB1, IL1R1, ENTREP3, DDHD1, RAG1, KCTD6, LRRC8B, PAXIP1, PRH1, TBL3, PKNOX1, BNIP2, BCAT1, RNF187, TACR1, NBEAL1,
GLRX5, ARHGAP32, HTRA1, SLC19A2, MOV10L1, PDCL3, LIAT1, RHBDD2, SMC4, STYX, CMSS1, HTRA2, SNX10, COL9A2, ETFRF1, ARPC5, SGMS1, S100A1, UHRF2, GPR171, UNKL, ARHGEF40, SNTA1, EXD3, ZNF185,
RFC5, PLOD1, DIAPH3, C2orf42, COPZ2, BTG1, BMERB1, HIVEP2, APOO, NOSIP, SFR1, ARHGEF18, SETD5, SLC1A5, SIL1, RHBDF1, DYRK3, DESI1, GMPPB, EXPH5, RPL27, HFM1, IFI35, RNPEPL1, CCT6A,
IQCH, TRIM33, ZNF891, MCM8, RPGRIP1L, GOLGA8M, IGF2BP3, ST3GAL5, ERCC8, PELO, LAMB2, KMT2E, CDH12, DCTD, LSG1, APOD, ITK, DPP3, HLA-DMB, DHX58, PSMD9, BACE1, CEP295, GMNN, BLZF1,
TMEM186, PHF21B, TSPAN11, SLC39A11, STON1, DDB1, SEC11A, PLPP6, RAB1B, CDK6, ARID4B, SNRPG, RLIG1, ITGB7, AGFG2, TEX264, CASP2, SLCO2B1, ZNF670-ZNF695, TSPAN33, CHTF8, TMEM168, ZNRD2, HSD17B14, WRNIP1,
ZSWIM7, MAPRE2, ZKSCAN2, CAMTA1, ZNF764, NEUROG1, GUCY2D, TOMM6, ZNF132, GZF1, RAB27A, TSEN34, ZNF512, ACY1, HCAR3, ZNF282, TARBP2, GSTK1, IGKV1-37, YWHAB, KDM3A, ATP5MF, NOTCH2, PSORS1C1, NPC1,
SRP14, ZNF830, CPSF1, UPF3A, RPAP3, COMMD8, LRRC20, POU2F1, ACADS, SFT2D1, LY9, LIPT2, CCDC83, MIR9-1HG, CAPN8, NRP2, DRAM2, NT5C2, THAP5, CDKN2C, DYNLT2B, ZFX, IFT22, GTF3C2, RNPS1,
KATNIP, ZNF579, NOP53, CCDC87, KCNC4, JAK2, CTHRC1, PDF, SEH1L, PBRM1, PRMT1, MPPE1, JARID2, IL27RA, SLC2A9, LRRIQ1, FBXO8, UBFD1, CASD1, KCTD1, PPP1R14A, WDFY3, KDM1B, IPO13, KCNG1,
ECT2, LRRC59, CLCN3, IRAK4, DOP1A, NDUFS3, CARHSP1, NEIL2, BCAS3, STAM2, CDC14B, MED8, NUP62CL, NCKAP1, RAD52, CARS2, TRMT10A, ERMAP, GUSB, LAMP3, PIP4P1, SYN2, P2RX5, PDHA1, MRFAP1L1,
XPNPEP1, ARHGAP23, GDPD5, FAM110A, TMEM51, TMPO, SNRPC, PGM2, ING5, IFNGR2, MYO1C, NFATC3, ASXL3, CACUL1, MALSU1, HSPA2, CBR4, KARS1, AKIP1, ZNF316, ZSCAN12, MRPL4, FER, HOOK1, VNN2,
RPL18A, MCTP1, RRS1, AIG1, TIMM8A, MAML2, GFOD2, CLYBL, TCF25, EXD1, UBE2D3, CDH17, KRT28, TRAIP, DENND2D, SEC14L1, PUM3, OSTC, KCNJ11, ANKRD12, HAX1, UBE2I, MKS1, CCL21, PARPBP,
PTPN1, BIRC6, ATP5F1A, KLHL28, NR1H4, AP4E1, APOBEC3B, PACC1, SLFN12L, CST3, SLC41A2, ADGRE1, SHMT1, YAP1, DUSP5, VCAM1, NABP2, CENPBD1P, MXD1, MINDY1, C14orf119, FAM78A, HDHD5, BOP1, ATP1B3,
TFE3, RSAD2, ZNF776, ASTL, HDAC3, CLDN22, EXOSC6, HSF4, GRIA2, TMEM160, DGAT2L6, GPR180, TMEM266, NCAPG, ARHGAP30, CCDC93, PIWIL2, UNC119, SLC17A9, CRTC1, TYW2, FSCN1, PAXX, TTI1, EXOC8,
GOLGA2, TMEM208, API5, TARS2, PKMYT1, FTCDNL1, KCNJ2, IGFBP2, ENTPD2, PIK3R2, SLC16A5, PLK4, KLHDC9, BAZ1A, NDE1, SPPL2B, CHAC1, LRRC40, TMEM151B, SPOCD1, PTGIR, HNRNPA2B1, POLR3F, TMED3, MTG2,
CLDN23, KCND1, GIN1, CYP4V2, AGPAT2, RHBDF2, DHX35, HR, PEX13, PAX6, SLC38A10, CEP97, LIPH, TIMM17A, DPP7, ZBED8, ST3GAL3, CD59, RND1, MYO1A, PRKAB1, NALF2, RPS19, EEF1AKMT4-ECE2, ZBTB20,
DAAM1, HAGHL, IER5, PMF1, WDR12, CCND3, ATP8A1, ADNP, HHIP, C1GALT1, ZNF438, AFF1, PGBD3, ATRN, SHF, LILRB2, NAGLU, CYB561, PPAN, NRDE2, ALG8, GPR15LG, MELK, TNFSF11, TSLIG3C,
RASSF8, ZYG11A, SLC16A6, MDM2, VSIG10, TMEM63B, RBM39, ECE1, VGF, NT5C, MPI, MAK, ROPN1L, NAA15, FAU, PSMD10, WIPF2, EWSR1, DOCK8, MYB, ARIH2, JMY, KLHL24, MEF2B, HECTD2,
ZNF613, FBXO25, YIPF4, ZNF649, NOL4, ISG15, MTHFD2L, GNL2, GLT8D1, PRR12, ERCC3, PCBP1, RPL27A, ABHD6, MRPL33, ZNF280D, TRAJ17, MT1E, NDUFB2, FCSK, MSL2, BAIAP2L1, RNASEH1, ADGRG1, TDRD9,
SLC35F5, AUTS2, SLC22A5, SLC39A9, LCA5, FUT4, PMPCB, NDUFA6, FBXO43, SPC24, SPECC1L, SLC20A2, DGCR2, CRKL, ZNF763, MXD3, SLC27A4, C6, ABCB1, UBAC1, ABR, SIX4, WAPL, KIF1B, ZNF551,
SLC35D4, NDUFS6, ORMDL1, CLPTM1, CACNA1C, SMOC1, DDB2, CASP1, RAB3GAP2, CENPW, LHPP, RHOT2, UBE2G1, NDUFA13, THBS1, BAHD1, TREX1, HAUS8, CCDC124, DONSON, SNRPD2, EGLN2, FCRLA, CDK2AP1, SHLD1,
CHKA, PSMB4, CRELD2, CELF6, PACSIN2, SPATS2, MYO16, SLC2A5, TAOK2, CTU1, ZHX1-C8orf76, EPM2AIP1, DNAJA1, PYROXD1, IDH3A, PREPL, SWAP70, TRGJP2, RNF207, KCNA2, STKLD1, KLHL18, PRR14, MFGE8, CTDSPL2,
LMTK2, MAFB, TTF1, NUCB1, MRPL39, NBPF9, TPM1, EXOC7, KIF7, USP25, IRF2BP1, LAS1L, DTD1, DMPK, RFC2, RABEP1, CCL22, MFSD1, SH3KBP1, ZNF426, CNOT7, C16orf46, RCN2, UFD1, N4BP2L1,
CDHR1, ZNF416, SERINC5, EPHA4, NTNG2, NUDT1, MRPL18, ZC3H8, CHIT1, MB21D2, KRTCAP2, ASB1, NKTR, OARD1, RPL6, RPS27, LARP4B, CEP15, SMIM9, NOL3, ZNF304, GALC, TRAJ52, SEC31A, RIPOR3,
CCDC121, CFAP69, GPANK1, P2RX4, CRYGN, CATIP, CSNK1G2, VSIR, HLA-DMA, MT-ND4, SRSF9, EZH1, STAP2, TXLNG, FOXN2, SLC29A2, EXOC2, ZNF18, RNF167, ILF2, MTCL2, TSPYL4, PAPSS1, DOCK9, SORBS2,
ZFC3H1, MN1, FKBP15, CCM2, RNF227, BATF, CSAD, IFI6, SPIC, C19orf53, FES, DELE1, RAB3IL1, COX10, SOCS3, DPM2, ENY2, FANCL, CASK, ZDHHC23, TMPRSS7, ANKRD65, JRK, RWDD4, ULK1,
WNK3, RUSC1, PAF1, PDZD2, SUDS3, SNAP29, APELA, TMEM50A, RRAGB, CCT6B, TEX10, CDKAL1, CYP2C8, CPLX1, ESPNL, MISFA, PTS, CTSC, ZNF165, GLRX3, STYXL1, APBB3, DAO
